Module: M16.42
Species: Homo sapiens
Database: BloodGen3 blood transcription modules
Module aggregate: A3
Method: co-expression across 16 blood transcriptome conditions

Genes (50):
- ITGA6 (integrin subunit alpha 6)
- VPS50 (VPS50 subunit of EARP/GARPII complex)
- HACL2 (2-hydroxyacyl-CoA lyase 2)
- CHD6 (chromodomain helicase DNA binding protein 6)
- GSS (glutathione synthetase)
- TAF5 (TATA-box binding protein associated factor 5)
- TEPSIN (TEPSIN adaptor related protein complex 4 accessory protein)
- LOC284023
- ZNF526 (zinc finger protein 526)
- LIAS (lipoic acid synthetase)
- CTDSPL2 (CTD small phosphatase like 2)
- LINS1 (lines homolog 1)
- CRYGS (crystallin gamma S)
- ANKRD20A1 (ankyrin repeat domain 20 family member A1)
- ZNF654 (zinc finger protein 654)
- REC8 (REC8 meiotic cohesin complex component)
- YDJC (YdjC chitooligosaccharide deacetylase homolog)
- DIABLO (diablo IAP-binding mitochondrial protein)
- CREBZF (CREB/ATF bZIP transcription factor)
- HS.158923
- HS.231861
- HS.254006
- HS.37648
- HS.403972
- HS.47995
- HS.522924
- BRD1 (bromodomain containing 1)
- DGCR8 (DGCR8 microprocessor complex subunit)
- ACSL5 (acyl-CoA synthetase long chain family member 5)
- ABHD6 (abhydrolase domain containing 6, acylglycerol lipase)
- PRP4K (pre-mRNA processing factor kinase PRP4K)
- KCTD6 (potassium channel tetramerization domain containing 6)
- BCCIP (BRCA2 and CDKN1A interacting protein)
- RAD9A (RAD9 checkpoint clamp component A)
- ERCC6L2 (ERCC excision repair 6 like 2)
- PTPN22 (protein tyrosine phosphatase non-receptor type 22)
- FBXO21 (F-box protein 21)
- TAF1C (TATA-box binding protein associated factor, RNA polymerase I subunit C)
- LOC642035
- PID1 (phosphotyrosine interaction domain containing 1)
- LOC730358
- BCS1L (BCS1 ubiquinol-cytochrome c reductase complex chaperone)
- AASDHPPT (aminoadipate-semialdehyde dehydrogenase-phosphopantetheinyl transferase)
- GNRH1 (gonadotropin releasing hormone 1)
- WDCP (WD repeat and coiled coil containing)
- LONP2 (lon peptidase 2, peroxisomal)
- AHCYL2 (adenosylhomocysteinase like 2)
- NDUFS1 (NADH:ubiquinone oxidoreductase core subunit S1)
- ZNF101 (zinc finger protein 101)
- TSPOAP1 (TSPO associated protein 1)
